# nucleolus organization

Organism: Macaca mulatta
Source: Gene Ontology annotations
Aspect: biological process
Evidence codes: IBA biological aspect of ancestor; IEA electronic annotation

A process that is carried out at the cellular level which results in the assembly, arrangement of constituent parts, or disassembly of the nucleolus.

Genes annotated directly (2):
- ACTR6 (actin related protein 6): involved in, IEA; IBA
- USP36 (ubiquitin specific peptidase 36): involved in, IEA

Further genes annotated to more specific terms (7):
BEND3 DDX11 RRP8 SIRT1 SIRT2 SMARCA5 SUV39H1

Identifier: GO:0007000
Synonyms: nucleolus organisation
Parent terms: is a nucleus organization
Child terms with annotated genes: nucleolar chromatin organization (7)
